Organism: Homo sapiens
Source: Enrichr library Rare Diseases AutoRIF ARCHS4 Predictions
Set type: genes associated with a disease
Resource: https://amp.pharm.mssm.edu/geneshot/

Genes (199):
ABL1 ACTN1 ACTN4 ADAM9 ADCY6 ADGRA2 AFAP1 AFF4 ALPK2 AMOTL1 ANKRD52 ANO6 AP3D1 ARHGAP35 ARHGEF17 ATP2A2 ATP2B4 ATRN BCAR1 BMP1 BPNT2 CALD1 CARM1 CAVIN1 CD151
CDC42BPB CDC42EP1 CENPB CHPF CHPF2 CHST3 CKAP4 CLIC4 CNOT12 COL16A1 COL18A1 COL4A2 COL5A1 COL5A2 COL6A1 COL6A2 CRIM1 CTIF CTNNA1 CTNND1 CYTH3 DAB2IP DAG1 DAPK3 DDR2
DLST DVL3 ECE1 EFEMP2 EHD2 EIF4G1 EMILIN1 EPAS1 EPB41L2 ERF EVC EXT1 FAM168B FBN1 FERMT2 FKBP10 FLNA FN1 FNDC3B FRMD6 FSTL1 GALNT2 GANAB GAS6 GBF1
GNG12 GPC1 GPR107 GTF3C1 H6PD HDLBP HEG1 HUWE1 INF2 INPPL1 ITGAV ITGB1 ITGB5 JCAD KANK2 KDM5C KIF13A KIF1C KIRREL1 LAMA2 LAMB1 LAMB2 LAMC1 LASP1 LMNA
LMO7 LOXL2 LRP1 LRRC59 LTBP1 LTBP2 MAP4 MEGF8 MFN2 MGAT4B MICAL2 MMP14 MOGS MPRIP MRC2 MXRA7 MXRA8 MYH9 MYL9 MYO1B MYO1C MYOF NCOR2 NDST1 NEK7
NFE2L1 NIBAN2 NID1 NID2 NOMO1 NOP9 NOTCH2 NUCB1 OSMR P4HB PALLD PALM2AKAP2 PARVA PDGFRB PHRF1 PLOD1 PLXNA1 PLXNB2 POFUT2 PRKACA PTK7 PTPRK PTPRM PVR PXDC1
PXDN RAB11FIP5 RAD23B RRBP1 SCAF1 SCARF2 SDF4 SEC61A1 SELENON SERPINH1 SETD7 SH3BP4 SH3PXD2A SHC1 SKI SLC12A4 SLC39A14 SLC39A7 SLC4A2 SMG5 SMTN SNX33 SPARC SPTBN1 SUPT6H
SURF4 SYDE1 SZRD1 TAGLN TAOK2 TEAD1 TIMP2 TLN1 TMEM63B TPM2 TPM4 TRAM2 TRIO TRIP12 TSPAN9 UBE3C UBR4 UPF1 VCL WDR1 YAP1 ZC3H7B ZCCHC24 ZDHHC5

Gene set: Congenital mitral malformation
